Organism: Schizosaccharomyces pombe
Source: PomBase single-locus phenotype annotations

Genes whose perturbation gives this phenotype (1):
- dcd1 (deoxycytidylate deaminase): dcd1delta (deletion, Chromatography) PMID:22927644

Phenotype: increased cellular dCTP level
A cell phenotype observed in the vegetative growth phase of the life cycle in which the amount of dCTP measured in a cell is higher than normal.
Identifier: FYPO:0002569
Synonyms: increased cellular dCTP level during vegetative growth
Parent terms: is a increased level of substance in cell during vegetative growth
